Organism: Homo sapiens
Source: miEAA, miRBase Seed family mature

microRNAs (1):
- hsa-miR-1539

microRNA set: CCUGCGC
